Phenotype: increased histone H4-K8 acetylation at subtelomeric heterochromatin during vegetative growth
Species: Schizosaccharomyces pombe
Database: PomBase single-locus phenotype annotations
Description: A cellular process phenotype observed in the vegetative growth phase of the life cycle in which acetylation of lysine at position 8 of histone H4 in heterochromatin at subtelomeric regions occurs to a greater extent than normal.
Identifier: FYPO:0007315
Synonyms: increased histone H4-K8 acetylation at subtelomeric heterochromatin region during vegetative growth; increased histone H4K8 acetylation at subtelomeric heterochromatin during vegetative growth; increased subtelomeric heterochromatin histone H4K8 acetylation during vegetative growth
Parent terms: is a increased histone H4 acetylation during vegetative growth; is a increased histone H4-K8 acetylation during vegetative growth

Genes whose perturbation gives this phenotype (1):
- hat1 (histone acetyltransferase Hat1): hat1delta (deletion, Chromatin immunoprecipitation experiment) PMID:22771823
